GO0032958 inositol phosphate biosynthetic process
Mus musculus, miEAA, miRWalk GO mature

microRNAs (3):
mmu-miR-149-5p, mmu-miR-340-5p, mmu-miR-541-5p
